Disease: Kenny-Caffey syndrome type 2
Species: Homo sapiens
Database: Alliance of Genome Resources disease annotations
Description: A Kenny-Caffey syndrome that has material basis in heterozygous mutation in the FAM111A gene on chromosome 11q12.
Identifier: DOID:0080723
Synonyms: autosomal dominant Kenny-Caffey syndrome; dwarfism, cortical thickening of tubular bones, and transient hypocalcemia; KCS2; Kenny-Caffey syndrome 2; Kenny syndrome
Parent terms: is a Kenny-Caffey syndrome; is a autosomal dominant hypocalcemia; is a Dwarfism
Evidence codes: IAGP association of genotype and phenotype

Associated genes (1):
- FAM111A (FAM111 trypsin like peptidase A): implicated, IAGP
